SPOP
Homo sapiens, miEAA, NPInter mature

microRNAs (55):
- hsa-miR-10a-3p
- hsa-miR-10b-3p
- hsa-miR-1253
- hsa-miR-125a-3p
- hsa-miR-125b-5p
- hsa-miR-1275
- hsa-miR-129-2-3p
- hsa-miR-1293
- hsa-miR-1324
- hsa-miR-152-3p
- hsa-miR-154-3p
- hsa-miR-185-3p
- hsa-miR-204-3p
- hsa-miR-211-3p
- hsa-miR-2115-3p
- hsa-miR-212-5p
- hsa-miR-224-5p
- hsa-miR-2278
- hsa-miR-3065-3p
- hsa-miR-3150a-3p
- hsa-miR-3153
- hsa-miR-3163
- hsa-miR-3166
- hsa-miR-3175
- hsa-miR-3181
- hsa-miR-329-3p
- hsa-miR-338-3p
- hsa-miR-342-3p
- hsa-miR-34a-3p
- hsa-miR-362-5p
- hsa-miR-363-3p
- hsa-miR-365a-3p
- hsa-miR-371a-3p
- hsa-miR-375-3p
- hsa-miR-383-5p
- hsa-miR-4264
- hsa-miR-4269
- hsa-miR-4288
- hsa-miR-4307
- hsa-miR-4319
- hsa-miR-491-3p
- hsa-miR-493-5p
- hsa-miR-501-3p
- hsa-miR-541-3p
- hsa-miR-548c-3p
- hsa-miR-551b-3p
- hsa-miR-552-3p
- hsa-miR-578
- hsa-miR-589-3p
- hsa-miR-608
- hsa-miR-654-3p
- hsa-miR-665
- hsa-miR-767-3p
- hsa-miR-92a-2-5p
- hsa-miR-939-5p
